U5 snRNP
Dictyostelium discoideum, Gene Ontology annotations

A ribonucleoprotein complex that contains small nuclear RNA U5, a heptameric ring of Sm proteins, as well as several proteins that are unique to the U5 snRNP, most of which remain associated with the U5 snRNA both while the U5 snRNP is free or assembled into a series of spliceosomal complexes.

Identifier: GO:0005682
Synonyms: snRNP U5
Parent terms: is a spliceosomal snRNP complex
Aspect: cellular component
Evidence codes: IBA biological aspect of ancestor; IEA electronic annotation; ISS sequence or structural similarity

Genes annotated directly (6):
- ascc3l (DEAD/DEAH box helicase): part of, IEA
- DDB_G0269300 (hypothetical protein): part of, IEA; IBA
- prpf8 (Mov34/MPN/PAD-1 domain-containing protein): part of, IBA; IEA
- snrpE (small nuclear ribonucleoprotein E): part of, IBA; IEA
- txnl4a (DIM1-like protein): part of, ISS; IBA
- wdr57 (WD40 repeat-containing protein): part of, IEA

Genes annotated directly: part of, IBA (7):
snrpG, snrpD2, snrpb, DDB_G0283361, snrpD3, snrpD1, prp18
